Gene list: cytoplasmic vesicle membrane (GO:0030659)
Species: Caenorhabditis elegans
Database: WormEnrichr library GO Cellular Component GeneRIF Predicted zscore
Set type: genes predicted for the term from their co-expression with genes already linked to it

Genes (200):
cpna-5, madd-4, nhr-6, pll-1, unc-2, gbb-2, unc-13, gar-2, lgc-56, tpa-1, unc-73, trp-2, gpcp-1, daf-5, saeg-1, nep-21, unc-80, ZK265.7, unc-36, mpz-1, clh-2, unc-16, unc-9, shl-1, mig-39,
pdfr-1, kin-1, glt-4, C26D10.6, aat-5, rbf-1, kvs-3, nssp-70, unc-77, klc-2, pde-4, unc-41, camt-1, unc-70, unc-31, gfrl-1, eat-4, unc-1, T28D6.4, nlp-14, unc-103, arcp-1, H10E21.5, dmsr-8, F10E7.9,
jnk-1, hlh-30, dgk-3, gap-1, gpa-7, plc-1, hif-1, glc-3, egl-2, sad-1, lin-59, DH11.5, ida-1, wdfy-3, cfi-1, cha-1, twk-39, bug-1, egl-10, unc-79, ncs-2, mca-3, unc-10, F19C6.3, egl-21,
dgk-5, C03H5.6, marc-5, tom-1, gar-1, rhgf-1, lim-9, pkc-1, nrx-1, jph-1, kcnl-1, olrn-1, nhr-88, nhr-157, unc-44, dyn-1, ckr-2, syd-1, pitp-1, glb-25, tmc-1, ptl-1, unc-18, ncx-4, dlk-1,
slo-1, mgl-2, K09F5.6, nca-2, dgk-1, jac-1, kcc-2, klp-4, F32B5.7, nhr-1, sma-9, ilcr-1, nep-26, unc-14, miz-1, Y54G2A.26, lgc-39, rab-3, pef-1, dmsr-1, cab-1, rpm-1, jip-1, M02E1.1, hda-4,
lin-14, ccb-1, nlr-1, clip-1, ZC581.9, twk-2, T12A7.2, lev-10, K05F1.6, F28C1.3, dop-5, aex-3, amt-3, nep-11, F28E10.1, xbx-5, F54G2.1, gbb-1, M03C11.1, dop-2, nrsn-1, C29H12.6, mgl-3, cdka-1, seb-3,
trk-1, cest-19, qui-1, inx-1, C34F6.10, ptp-1, fmil-1, lfi-1, unc-64, frm-3, Y64G10A.7, tba-5, syg-1, sul-2, F21D12.3, rgs-6, T28D6.5, ptp-3, pghm-1, rig-3, B0198.3, tbc-8, W05H12.1, dnbp-1, max-1,
prhg-1, zfh-2, mfsd-6, kin-2, rimb-1, rpy-1, grk-2, abts-3, unc-53, frm-8, slo-2, tyra-3, plx-2, pde-3, egl-8, sipa-1, Y43F8C.3, tax-6, pde-1, bam-2, unc-104, unc-7, ubc-17, egl-19, zfp-1
